Organism: Homo sapiens
Source: DisGeNET, all sources
Class: Finding

Score 0.1 to 0.3 (14):
- ACTA1 (actin alpha 1, skeletal muscle)
- CPT2 (carnitine palmitoyltransferase 2)
- MT-TE (mitochondrially encoded tRNA glutamic acid)
- MYH7 (myosin heavy chain 7)
- NEB (nebulin)
- TPM2 (tropomyosin 2)
- TPM3 (tropomyosin 3)
- TTN (titin)
- KLHL41 (kelch like family member 41)
- TRMU (tRNA mitochondrial 2-thiouridylase)
- PNPLA2 (patatin like domain 2, triacylglycerol lipase)
- SELENON (selenoprotein N)
- MYPN (myopalladin)
- KBTBD13 (kelch repeat and BTB domain containing 13)

Disease: Increased muscle lipid content
UMLS: C1837262
